Organism: Homo sapiens
Source: miEAA, GO Annotations indirect mature

microRNAs (7):
hsa-miR-6868-3p, hsa-miR-95-5p, hsa-miR-3121-3p, hsa-miR-3163, hsa-miR-1237-3p, hsa-miR-4446-5p, hsa-miR-1248

microRNA set: hypothalamus cell migration (GO:0021855)
